regulation of translation (GO:0006417)
Caenorhabditis elegans, WormEnrichr library GO Biological Process GeneRIF

Set type: genes linked to the term through PubMed papers that mention both

Genes (23):
cebp-1 cpb-3 daf-12 daf-16 dpl-1 drsh-1 fcd-2 fncm-1 gsk-3 hpk-1 hsf-1 ins-11 lin-15B lin-41 max-1 nhr-8 nos-1 nos-2 oma-1 oma-2 skn-1 spr-5 sur-7
